# cellular heat acclimation

Organism: Homo sapiens
Source: Gene Ontology annotations
Aspect: biological process
Evidence codes: IBA biological aspect of ancestor; IDA direct assay; IEA electronic annotation; IMP mutant phenotype

Any process that increases heat tolerance of a cell in response to high temperatures.

Genes annotated directly (5):
- HSPA1B (heat shock protein family A (Hsp70) member 1B): involved in, IMP PMID:21231916; IEA
- HSBP1 (heat shock factor binding protein 1): involved in, IBA
- HSPA1A (heat shock protein family A (Hsp70) member 1A): involved in, IMP PMID:21231916; IEA
- RBBP7 (RB binding protein 7, chromatin remodeling factor): involved in, IDA PMID:7503932
- HSBP1L1 (heat shock factor binding protein 1 like 1): involved in, IBA

Shown not to apply (1):
- HSPA6 (heat shock protein family A (Hsp70) member 6): involved in, IMP PMID:21231916

Identifier: GO:0070370
Synonyms: cellular thermotolerance
Parent terms: is a heat acclimation; is a cellular response to heat
